# L-proline catabolic process

Organism: Gallus gallus
Source: Gene Ontology annotations
Aspect: biological process
Evidence codes: IBA biological aspect of ancestor; IEA electronic annotation

The chemical reactions and pathways resulting in the breakdown of L-proline.

Genes annotated directly (3):
- ALDH4A1 (aldehyde dehydrogenase 4 family member A1): involved in, IEA
- PRODH (proline dehydrogenase 1): involved in, IEA; IBA
- PRODH2 (proline dehydrogenase 2): involved in, IEA

Identifier: GO:0006562
Synonyms: proline breakdown; proline catabolism; proline degradation
Parent terms: is a L-proline metabolic process; is a amino acid catabolic process; is a proteinogenic amino acid catabolic process
